Organism: Mus musculus
Source: Alliance of Genome Resources disease annotations
Evidence codes: IEA electronic annotation

Associated genes (1):
- Col11a1 (collagen, type XI, alpha 1): implicated via orthology, IEA based on COL11A1 (Hsa)

Disease: fibrochondrogenesis 1
A fibrochondrogenesis that is characterized by a flat midface with a small nose and anteverted nares, significant shortening of all limb segments but relatively normal hands and feet, and a small bell-shaped thorax with a protuberant abdomen and that has material basis in compound heterozygous mutation in the COL11A1 gene on chromosome 1p21.
Identifier: DOID:0080672
Synonyms: FBCG1
Parent terms: is a autosomal recessive disease; is a fibrochondrogenesis
